Organism: Caenorhabditis elegans
Source: WormBase phenotype annotations

Genes whose perturbation gives this phenotype (12):
- 21ur-11223 (ncRNA): (allele) WBPaper00039977
- 21ur-13624 (ncRNA): (allele) WBPaper00039977
- 21ur-14235 (ncRNA): (allele) WBPaper00039977
- 21ur-14359 (ncRNA): (allele) WBPaper00039977
- cysl-1 (Cysteine synthase 1): (allele) WBPaper00039977
- hif-1 (Hypoxia-inducible factor 1;PAS domain-containing protein): (allele) WBPaper00039977
- skn-1 (BZIP domain-containing protein;Protein skinhead-1): (allele) WBPaper00040285
- sqrd-1 (FAD/NAD(P)-binding domain-containing protein;Pyr_redox_2 domain-containing protein;Sulfide:quinone oxidoreductase, mitochondrial): (allele) WBPaper00039977
- suls-1: (allele) WBPaper00039977
- suls-2: (allele) WBPaper00039977
- Y48B6A.10 (Protein kinase domain-containing protein): (allele) WBPaper00039977
- Y48B6A.17 (ncRNA): (allele) WBPaper00039977

Phenotype: hydrogen sulfide hypersensitive
Animals respond to hydrogen sulfide at a lower concentration or a shorter exposure compared to control animals.
Identifier: WBPhenotype:0002087
Parent terms: is a drug hypersensitive; is a chemical hypersensitive
